# Vertical clivus

Organism: Homo sapiens
Source: Human Phenotype Ontology gene annotations

An abnormal vertical orientation of the clivus (which normally forms a kind of slope from the sella turcica down to the region of the foramen magnum).

Genes with this phenotype in their diseases (2):
- FLNA (filamin A): otopalatodigital syndrome type 2 (OMIM:304120)
- ZSWIM6 (zinc finger SWIM-type containing 6): acromelic frontonasal dysostosis (OMIM:603671, 4/4)

Identifier: HP:0010559
Parent terms: is a Abnormal clivus morphology
